GDP-mannose 3,5-epimerase activity (GO:0047918)
Homo sapiens, miEAA, GO Annotations indirect mature

microRNAs (2):
- hsa-miR-26b-5p
- hsa-miR-346
